Organism: Homo sapiens
Source: Harmonizome dataset GDSC Cell Line Gene Expression Profiles
Set type: cell line
Association: gene-cell line associations by differential expression of gene across cell lines
Measurement: gene expression by microarray

High expression (167):
ATP1B3, CTSC, S100A7, TRIM14, COMMD9, BBOX1, TIPARP, PGLYRP4, TRAF6, APIP, MMP10, RAC1, NDRG2, LY6D, MMP13, KYNU, NIT2, PDHX, TRIM44, SLC39A2, H2AC11, ERP44, CLDN1, METTL17, IFIT1,
SP110, OAS1, TMEM33, PLSCR1, S100A8, JADE2, PSME1, RTP4, ANKMY2, B4GALT5, SLC31A2, CXCL10, CASP7, FAT2, CASP1, KRT15, CCN6, SERPINA2, AQP3, STARD5, APEX1, CDKN2B, RHCG, CASP4, MMP12,
TNFSF10, NCOA4, IDO1, S100A9, ACP3, SLC28A3, CYP11B2, H2BC4, ITM2B, SP100, RNASEL, PSMA2, APOL2, CD82, BID, CCNL1, NPL, TMPRSS11D, OLFM4, FBXO3, UBE2L6, SPRR1B, TMEM9B, HERC6, TMEM59,
XAF1, FXYD3, TXNDC9, SAMD9, RIGI, MUC4, PERP, H2BC5, PAFAH1B1, CHST4, PCDH7, NCK1, CD47, H3C6, CYCS, GLUL, CLEC2B, LALBA, RSAD2, IFI44, CHCHD2, MARCKS, AHR, CAT, RNF13,
NDUFB5, MX2, CYP1A1, GDAP2, DRD3, DSC3, RIPK4, CHMP3, CATR1, MMP1, PRRG4, GABRP, CLCA4, PRKCG, SERPINB13, IFIT2, ADAMTS12, KRT9, OAS2, VENTX, ISG15, CEACAM8, FYB1, HES2, ARAP2,
HLA-F, IFI27, CAV3, H2BC6, KRT14, ACVR1, DUOX2, ZNF211, DPP3, IFIH1, CXCL9, OSTF1, ALDH3B2, SYPL1, CNOT9, ATP6V1A, DYNLT1, PIGV, LIPA, OAS3, S100A12, WFDC2, H1-6, TRIM22, IKBKE,
H2AJ, MYO1B, RARG, PSMB7, FAM120A, LOC650293, CLEC7A, CD1E, SOD2, KRT1, NMI, HTR3B, H2BC10, MX1, GJB4, SCGB1A1, MAT2B

Low expression (151):
TBC1D5, MAPK8, RAD54L2, UBTF, SETD5, B3GAT3, RBPJ, RAF1, KLF12, TRPC3, PER1, ANKRD26, CHMP7, POGZ, CCNI, FGFR1, CUL7, ARHGEF2, POLR3D, TFPT, NDST2, IQSEC1, POLG, SULT2B1, FOXK2,
NSUN6, RNF41, POU6F1, KIAA0586, BGLAP, ARCN1, MAP1S, FRZB, MAPT, NOL6, GNL3, PCBP4, ATXN2L, RSAD1, IL1RAPL1, SCAP, EIF4E, ACVR2B, TOP3B, HMG20A, HABP4, SMARCD1, PLEKHM2, PLEKHO2, ZKSCAN8,
VPS11, UIMC1, CRELD1, TOP2B, CEP135, RBM10, STX2, MYBBP1A, MDM4, DNALI1, AGER, ZNF202, CDKL3, DIXDC1, CCDC9, FYN, PLD3, KAT6A, WAC, CBX5, ADGRL3, GRIK2, DYRK1B, SMARCC1, SLC37A4,
KCNAB2, HYOU1, TNS2, RUFY3, XPOT, NCAM1, CELSR3, AIPL1, AP2A2, APPL1, CLOCK, TUBA3C, PRKAR2A, DPYSL2, AMH, TBKBP1, PKN1, ACADS, ZNF26, PRKCSH, CRAT, CAMTA2, PDGFRL, B4GALT3, ALAS1,
DDAH2, BAZ1B, DDX10, SARM1, PAICS, RASSF1, PEG10, CDK20, SLC4A7, PCDH11Y, CTTNBP2NL, PPP2R1B, SNX27, DNA2, UBE4A, ATXN7L1, DHX30, FAM86C1P, WDR48, SHC2, CEP112, GNG13, NUDT3, SLC10A1, BAMBI,
EIF4EBP1, XPC, CLASP2, CHRNA9, MAGEA8, AGO3, DDHD2, COPG1, ZSCAN16, MAN2C1, PPP3CC, ELK4, SIM2, RNFT2, PLCD1, PREPL, HOXC8, ARHGEF1, UPF2, CBX8, DDX41, RHOF, ABCB8, ORAI2, RYBP,
GATB

Set: CAL-27
Human tongue squamous cell carcinoma established from the poorly differentiated squamous cell carcinoma of the tongue removed from a 56-year-old man before treatment in 1982. (BRENDA Tissue and Enzyme Source Ontology, BTO_0000921)
